# Rad51B-Rad51C-Rad51D-XRCC2 complex

Organism: Homo sapiens
Source: Gene Ontology annotations
Aspect: cellular component
Evidence codes: IBA biological aspect of ancestor; IDA direct assay; IEA electronic annotation; IPI physical interaction

A DNA recombinase mediator complex that contains the Rad51 paralogs RAD51B, RAD51C, RAD51D, and XRCC2, or orthologs thereof.

Genes annotated directly (4):
- RAD51C (RAD51 paralog C): part of, IDA PMID:11751635; IPI PMID:11751635; IBA
- XRCC2 (X-ray repair cross complementing 2): part of, IDA PMID:11751635; IPI PMID:11751635; IEA; IBA
- RAD51D (RAD51 paralog D): part of, IDA PMID:11751635; IPI PMID:11751635; IBA
- RAD51B (RAD51 paralog B): part of, IDA PMID:11751635; IPI PMID:11751635; IEA; IBA

Identifier: GO:0033063
Synonyms: BCDX2 complex
Parent terms: is a DNA recombinase mediator complex; is a nuclear protein-containing complex
